# cortisol dehydrogenase (NADP+) activity

Organism: Gallus gallus
Source: Gene Ontology annotations
Aspect: molecular function
Evidence codes: IEA electronic annotation; ISS sequence or structural similarity

Catalysis of the reaction: cortisol + NADP+ = cortisone + NADPH + H+.

Genes annotated directly (1):
- HSD11B1L (hydroxysteroid 11-beta dehydrogenase 1 like): enables, ISS; IEA

Identifier: GO:0102196
Parent terms: is a 11-beta-hydroxysteroid dehydrogenase (NADP+) activity
